Gene set: PMC3045483__F1
Species: Homo sapiens
Database: Harmonizome dataset PFOCR Pathway Figure Associations 2023
Description: Interactions occuring in the ovarian mural granulosa cells (GC) and cumulus cells (CC) after the administration of hCG for ovulation induction (Pathway Figure Optical Character Recognition, )
Study: PMC3045483
Link: https://pfocr.wikipathways.org/figures/PMC3045483__F1.html
Set type: pathway

Genes (9):
MAPK3 BTC AREG MAPK14 ALCAM MAPK1 GC PGR EREG
